GO term: synaptic transmission, GABAergic
Species: Rattus norvegicus
Database: Gene Ontology annotations
Description: The vesicular release of gamma-aminobutyric acid (GABA). from a presynapse, across a chemical synapse, the subsequent activation of GABA receptors at the postsynapse of a target cell (neuron, muscle, or secretory cell) and the effects of this activation on the postsynaptic membrane potential and ionic composition of the postsynaptic cytosol. This process encompasses both spontaneous and evoked release of neurotransmitter and all parts of synaptic vesicle exocytosis. Evoked transmission starts with the arrival of an action potential at the presynapse.
Identifier: GO:0051932
Synonyms: GABAergic synaptic transmission; synaptic transmission, GABA mediated; synaptic transmission, gamma-aminobutyric acid mediated; synaptic transmission, gamma-aminobutyric acid-ergic
Parent terms: is a chemical synaptic transmission
Child terms with annotated genes: gamma-aminobutyric acid secretion, neurotransmission (5)
Aspect: biological process
Evidence codes: IBA biological aspect of ancestor; IDA direct assay; IEA electronic annotation; IMP mutant phenotype; ISO sequence orthology; NAS non-traceable author statement; TAS traceable author statement

Genes annotated directly (12):
- Gabra6 (gamma-aminobutyric acid type A receptor subunit alpha6): involved in, IMP PMID:16554486; IBA
- Hapln4 (hyaluronan and proteoglycan link protein 4): involved in, ISO
- Vps54 (VPS54 subunit of GARP complex): involved in, ISO
- Gabrg2 (gamma-aminobutyric acid type A receptor subunit gamma 2): involved in, IDA PMID:12930820; NAS PMID:30602789; IBA; ISO
- Grm1 (glutamate metabotropic receptor 1): involved in, TAS PMID:11530226
- Gabbr1 (gamma-aminobutyric acid type B receptor subunit 1): involved in, NAS PMID:15147298
- Gabbr2 (gamma-aminobutyric acid type B receptor subunit 2): involved in, NAS PMID:15147298
- Gabrb3 (gamma-aminobutyric acid type A receptor subunit beta 3): involved in, IDA PMID:12356876; NAS PMID:30602789; IBA; IEA; 1 more
- Ezh2 (enhancer of zeste 2 polycomb repressive complex 2 subunit): involved in, IMP PMID:27690696
- Gabrb2 (gamma-aminobutyric acid type A receptor subunit beta 2): involved in, IDA PMID:12930820; IBA; IEA
- Gabra1 (gamma-aminobutyric acid type A receptor subunit alpha 1): involved in, IDA PMID:12930820; NAS PMID:30602789; IBA; ISO
- Grm4 (glutamate metabotropic receptor 4): involved in, TAS PMID:11906782

Genes annotated directly: acts upstream of or within, ISO (7):
- Clcn3 (Cl-/H+ antiporter 3)
- Clstn3 (calsyntenin 3)
- Nlgn2 (neuroligin 2)
- Rac1 (Rac family small GTPase 1)
- Rac3 (Rac family small GTPase 3)
- Slitrk3 (SLIT and NTRK-like family, member 3)
- Tpbg (trophoblast glycoprotein)

Genes annotated directly: involved in, IBA (13):
Gabrr1, Gabrg1, Gabrg3, Gabre, Gabrr2, Gabra2, Gabrb1, Gabra5, Gabrr3, Gabra3, Gabrp, Gabrd, Gabra4

Shown not to apply (2):
- Cacna1a (calcium voltage-gated channel subunit alpha1 A): acts upstream of or within, ISO
- Cacnb4 (calcium voltage-gated channel auxiliary subunit beta 4): acts upstream of or within, ISO

Complexes and other annotated entities (2):
- GABA-A receptor, alpha1-beta3-gamma2: involved in, NAS PMID:30602789
- GABA-B receptor complex: involved in, NAS PMID:15147298

Further genes annotated to more specific terms (5):
Best1, Crh, Nf1, Pak1, Pnoc
